Organism: Homo sapiens
Source: Enrichr library Orphanet Augmented 2021
Set type: genes associated with a disease
Resource: http://www.orphadata.org/

Genes (101):
NDUFA12, TRMT112, CHCHD4, MRPL43, ILF2, SDHB, MRPS24, PSMD4, CIAO2B, MRPL16, NDUFB10, ELP5, MRPL27, UQCRQ, PQBP1, PSMB7, TIMM10, LTAP1, PSMB6, PSMA5, COX6B1, RPP25L, MRPL11, MRPL58, MRPL21,
STOML2, NDUFS3, TOMM6, PSMB3, TIMM23, CCDC167, MRPL2, KARS1, PSMC3, PSMA7, HAX1, C19orf53, HSD17B10, MRPL36, JAGN1, MRPL37, SNRPC, COPZ1, COX8A, ROMO1, BNIP1, CCDC51, NAXE, SCAMP3, SURF2,
TUFM, DAP3, GHITM, SNRPD2, NDUFB11, ATRAID, TMEM147, DRG1, NDUFB9, MRPS18A, MRPL9, SNU13, ATP5PO, PSMB4, YIF1A, ATP5MF, PSMD8, LAMTOR2, NDUFA8, POP7, MRPS18B, VPS72, EIF3I, ZNF593, BOLA2B,
MRPL24, NOP10, VPS25, NDUFAB1, MRPL14, IDH3B, RNF181, RPL26L1, MDH2, MRPL51, PSMC4, UQCC4, MRPL54, TMEM208, CYC1, TMX2, NHP2, MRPL40, LSM2, MRPS15, SNAPIN, PSMB1, SF3B6, MRPL18, DCTPP1,
MRPS7

Gene list: Kostmann syndrome ORPHA:99749
